Organism: Homo sapiens
Source: DGIdb

Targets (26):
- CACNB4 (calcium voltage-gated channel auxiliary subunit beta 4): modulator; ChEMBL
- CACNA1G (calcium voltage-gated channel subunit alpha1 G): modulator; ChEMBL
- CACNA2D4 (calcium voltage-gated channel auxiliary subunit alpha2delta 4): modulator; ChEMBL
- CACNG7 (calcium voltage-gated channel auxiliary subunit gamma 7): modulator; ChEMBL
- CACNA1S (calcium voltage-gated channel subunit alpha1 S): modulator; ChEMBL
- CACNA1H (calcium voltage-gated channel subunit alpha1 H): modulator; ChEMBL
- CACNG5 (calcium voltage-gated channel auxiliary subunit gamma 5): modulator; ChEMBL
- CACNG6 (calcium voltage-gated channel auxiliary subunit gamma 6): modulator; ChEMBL
- CACNA1D (calcium voltage-gated channel subunit alpha1 D): modulator; ChEMBL
- CACNB1 (calcium voltage-gated channel auxiliary subunit beta 1): modulator; ChEMBL
- CACNB2 (calcium voltage-gated channel auxiliary subunit beta 2): modulator; ChEMBL
- CACNB3 (calcium voltage-gated channel auxiliary subunit beta 3): modulator; ChEMBL
- CACNA1E (calcium voltage-gated channel subunit alpha1 E): modulator; ChEMBL
- CACNG4 (calcium voltage-gated channel auxiliary subunit gamma 4): modulator; ChEMBL
- CACNA2D1 (calcium voltage-gated channel auxiliary subunit alpha2delta 1): modulator; ChEMBL, TTD
- CACNA2D3 (calcium voltage-gated channel auxiliary subunit alpha2delta 3): modulator; ChEMBL
- CACNA2D2 (calcium voltage-gated channel auxiliary subunit alpha2delta 2): modulator; ChEMBL
- CACNA1A (calcium voltage-gated channel subunit alpha1 A): modulator; ChEMBL, TEND, TdgClinicalTrial
- CACNA1B (calcium voltage-gated channel subunit alpha1 B): modulator; ChEMBL
- CACNA1I (calcium voltage-gated channel subunit alpha1 I): modulator; ChEMBL
- CACNG3 (calcium voltage-gated channel auxiliary subunit gamma 3): modulator; ChEMBL
- CACNA1F (calcium voltage-gated channel subunit alpha1 F): modulator; ChEMBL
- CACNG2 (calcium voltage-gated channel auxiliary subunit gamma 2): modulator; ChEMBL
- CACNG1 (calcium voltage-gated channel auxiliary subunit gamma 1): modulator; ChEMBL
- CACNA1C (calcium voltage-gated channel subunit alpha1 C): modulator; ChEMBL
- CACNG8 (calcium voltage-gated channel auxiliary subunit gamma 8): modulator; ChEMBL

Compound: PREGABALIN
